# 1p31p32 microdeletion syndrome

Organism: Homo sapiens
Source: Orphanet rare diseases and associated genes

1p31p32 microdeletion syndrome is a rare chromosomal anomaly syndrome, resulting from the partial deletion of the short arm of chromosome 1, characterized by developmental delay, corpus callosum agenesis/hypoplasia and craniofacial dysmorphism, such as macrocephaly (caused by hydrocephalus or ventriculomegaly), low-set ears, anteverted nostrils and micrognathia. Urinary tract defects (e.g. vesicoureteral reflux, urinary incontinence) are also frequently associated. Other reported variable manifestations include hypotonia, tethered spinal cord, Chiari type I malformation and seizures.

Associated genes (1):
- NFIA (nuclear factor I A): role in the phenotype, PMID:24462883

Identifier: ORPHA:401986
Parent terms: is a Partial deletion of the short arm of chromosome 1 syndrome; is a Multiple congenital anomalies/dysmorphic syndrome-intellectual disability; is a Genetic multiple congenital anomalies/dysmorphic syndrome-intellectual disability
